Organism: Homo sapiens
Source: Human Phenotype Ontology gene annotations

Genes with this phenotype in their diseases (1):
- PRDM10 (PR/SET domain 10): Birt-Hogg-Dube syndrome 2 (OMIM:620459, 5/7)

Phenotype: Perifollicular fibroma
Perifollicular fibroma is a rare cutaneous hamartoma that shows differentiation in the connective tissue sheath of hair follicles. It can occur as a solitary papule or as multiple lesions. Histologically, the lesion consists of a concentric arrangement of cellular fibrous tissue around a normal hair follicle.
Identifier: HP:0032225
Parent terms: is a Neoplasm of the skin
